Regulator: SETDB1 (SET domain bifurcated histone lysine methyltransferase 1)
Species: Homo sapiens
Database: RegNetwork

Targets (208):
CYREN, ZNF165, RAB36, ZNF555, H4C8, THEM4, LRIF1, ST20-AS1, LRRC74BNL, ANXA2R, COMT, PRKAR1B, SNORD12B, ZDHHC14, MAPK1, YY1AP1, TUG1, SMYD3, ZNF398, ZNF879, RPL41, PDE4DIP, ZNF74, SLC25A1, NOTUM,
MIS18BP1, ZFAS1, ZNF263, ZNF280A, C19orf18, ZSCAN32, PAXIP1-AS2, DNAAF5, FN3K, PPM1F, ARVCF, SRPRB, FEM1C, ZNF441, YPEL3, PPIL2, KRABD3, ZNF300, MORC2, PER3, LRRC74B, RBM33, ZNF572, OR1F2P, ZNF501,
C1QTNF1, IGLL5, LDHD, ST20, TANGO2, PRKACB, AQP11, HNRNPA1P33, ZNF792, PRAME, PMF1, FAM78A, IL22RA2, RANBP1, TTR, WDR74, CLTCL1, ZNF134, EIF4E, ZNF35, ZNF3, LOC400710, ZNF350, MKLN1, MST1P2,
DAP3, SNAP29, SEPTIN5, TRANK1, DDX11L2, ROCK1P1, TXNRD2, NUP214, FANCC, DCTN6, SEC22B, ZNF302, BCR, LAMC3, GLT6D1, ZNF436, SP5, ZNF669, YDJC, PDCD2, LOC153684, ZNF562, HIRA, ZNF20, ANKRD30BL,
TCHH, DGCR8, ZNF433, THAP7, TAF7, LZTR1, ZNF32, TLE4, RPA2, ZNF502, AIF1L, FGD3, SPON2, TRMT2A, DIP2B, CROCCP2, ZIM2, SNIP1, TDP2, ZNF594, P2RX6, SDF2L1, PI4KA, FIBCD1, ZNF436-AS1,
DCAF17, MRPL40, GNB1L, ZNF551, MAP3K4, ZNF613, DNAH14, P2RX6P, PARP12, PSMD5, ZNF623, RSPH14, ZNF10, ZNF425, ZNF718, ABL1, RPIA, C22orf39, CUTALP, SNORD12C, CNGA1, AMN1, ZNF347, RTL10, ZSCAN31,
THAP7-AS1, SNORD12, CCDC116, PRAME-AS, SLC7A4, ZNF614, CD7, GNAZ, FBXW4P1, ASPSCR1, ZNF595, RBAKDN, RNGTT, ZNF426, CRKL, ZNF174, KDM3A, KIF25, ZNFX1, ZC3H10, GP1BB, LINC00910, ARHGEF10L, FGL1, RDH12,
MRPL55, GORASP2, ZSCAN18, PHF19, SKINT1L, SERPIND1, ZNF280B, CANT1, ETFB, MED15, KIF15, TATDN2, ZFP69, NALF1, PTCHD3P1, TMEM125, ZSCAN12P1, LINC00896, TOP3B, NBPF1, PRDX6, MRPL20, ZNF416, ZNF117, YPEL1,
MBOAT4, ZNF772, TESC, CD2, KLHL22, QRFP, AADACL4, KIAA1143
